mitochondrion morphogenesis (GO:0070584)
Mus musculus, miEAA, GO Annotations indirect mature

microRNAs (34):
mmu-miR-1906, mmu-miR-340-5p, mmu-miR-17-5p, mmu-miR-129-1-3p, mmu-miR-3057-5p, mmu-miR-10b-5p, mmu-miR-1897-5p, mmu-miR-467a-5p, mmu-miR-743a-3p, mmu-miR-362-5p, mmu-miR-15a-5p, mmu-miR-23a-3p, mmu-miR-129-2-3p, mmu-miR-24-3p, mmu-miR-1896, mmu-miR-292a-5p, mmu-miR-687, mmu-miR-155-5p, mmu-miR-3087-3p, mmu-miR-425-5p, mmu-miR-27a-3p, mmu-miR-26a-5p, mmu-miR-3067-5p, mmu-miR-339-5p, mmu-miR-743b-3p,
mmu-miR-706, mmu-miR-34a-5p, mmu-miR-3470b, mmu-miR-324-3p, mmu-miR-181a-5p, mmu-miR-149-5p, mmu-miR-139-3p, mmu-miR-290a-5p, mmu-miR-10a-5p
